Organism: Homo sapiens
Source: miEAA, GO Annotations indirect mature

microRNAs (67):
hsa-miR-1251-3p hsa-miR-136-5p hsa-miR-150-5p hsa-miR-155-5p hsa-miR-205-5p hsa-miR-2116-3p hsa-miR-221-5p hsa-miR-26b-5p hsa-miR-3064-3p hsa-miR-3156-5p hsa-miR-32-5p hsa-miR-320b hsa-miR-335-5p hsa-miR-3606-3p hsa-miR-362-5p hsa-miR-365a-3p hsa-miR-365b-3p hsa-miR-3679-3p hsa-miR-375-3p hsa-miR-382-5p hsa-miR-3938 hsa-miR-3974 hsa-miR-4252 hsa-miR-433-5p hsa-miR-4433a-3p
hsa-miR-4511 hsa-miR-455-3p hsa-miR-4683 hsa-miR-4713-5p hsa-miR-4715-3p hsa-miR-4738-3p hsa-miR-4768-3p hsa-miR-4786-5p hsa-miR-4793-3p hsa-miR-4793-5p hsa-miR-4794 hsa-miR-493-3p hsa-miR-500a-5p hsa-miR-500b-5p hsa-miR-508-5p hsa-miR-513a-3p hsa-miR-513c-3p hsa-miR-5189-3p hsa-miR-532-3p hsa-miR-548b-3p hsa-miR-617 hsa-miR-6502-3p hsa-miR-6505-3p hsa-miR-6512-3p hsa-miR-664a-5p
hsa-miR-6716-3p hsa-miR-6720-5p hsa-miR-6796-3p hsa-miR-6807-5p hsa-miR-6814-5p hsa-miR-6818-3p hsa-miR-6840-5p hsa-miR-6849-3p hsa-miR-6888-5p hsa-miR-7-5p hsa-miR-7161-3p hsa-miR-766-3p hsa-miR-7703 hsa-miR-8073 hsa-miR-92a-3p hsa-miR-92b-3p hsa-miR-939-5p

microRNA set: intracellular phosphate ion homeostasis (GO:0030643)
